Structure: optic choroid
Species: Mus musculus
Database: Alliance of Genome Resources curated wild-type expression
Identifier: EMAPA:19077
Parent terms: part of eye; part of uvea; part of eye posterior segment; part of optic choroid plus pigmented retinal epithelium
Child terms with annotated genes: choroidal vasculature (16); choroid layer (2); Bruch's membrane (5)
Aspect: anatomical structure

Genes expressed here (42):
- Adamts9 (ADAM metallopeptidase with thrombospondin type 1 motif 9): (TS22, knock-in reporter) PMID:27687499; (TS21, RNA in situ) PMID:27687499; 1 more
- Amelx (amelogenin, X-linked): (TS24, immunohistochemistry) PMID:19097165
- Atp6v0a4 (ATPase, H+ transporting, lysosomal V0 subunit A4): (TS28, western) PMID:20711468
- C1qtnf5 (C1q and tumor necrosis factor related protein 5): (TS28, RT-PCR) PMID:17122142
- Cerk (ceramide kinase): (TS28, RT-PCR) PMID:23142158
- Cerkl (ceramide kinase-like): (TS28, RT-PCR) PMID:23142158
- Col1a1 (collagen, type I, alpha 1): (TS24, RNA in situ) PMID:8944545; (TS26, RNA in situ) PMID:8944545; 1 more
- Col2a1 (collagen, type II, alpha 1): (TS24, RNA in situ) PMID:9112989; (TS22, RNA in situ) PMID:9112989; 1 more
- Col9a3 (collagen, type IX, alpha 3): (TS25, RNA in situ) PMID:11527931
- Ctnnb1 (catenin beta 1): (TS28, immunohistochemistry) PMID:12422411
- Dab1 (disabled 1): (TS21, immunohistochemistry) PMID:39334940
- Dapl1 (death associated protein-like 1): (TS28, western) PMID:28334846
- Dct (dopachrome tautomerase): (TS22, RNA in situ) PMID:7619726
- Emcn (endomucin): (TS21, immunohistochemistry) PMID:19841260
- Etv1 (ets variant 1): (TS23, RNA in situ) PMID:9285689
- Etv4 (ets variant 4): (TS23, RNA in situ) PMID:9285689
- Etv5 (ets variant 5): (TS23, RNA in situ) PMID:9285689
- Gja1 (gap junction protein, alpha 1): (TS23, immunohistochemistry) PMID:39334940; (TS21, immunohistochemistry) PMID:39334940
- Gja4 (gap junction protein, alpha 4): (TS21, immunohistochemistry) PMID:39334940; (TS23, immunohistochemistry) PMID:39334940
- Gja5 (gap junction protein, alpha 5): (TS23, immunohistochemistry) PMID:39334940; (TS21, immunohistochemistry) PMID:39334940
- Gjc1 (gap junction protein, gamma 1): (TS23, immunohistochemistry) PMID:39334940; (TS21, immunohistochemistry) PMID:39334940
- Gpsm2 (G-protein signalling modulator 2 (AGS3-like, C. elegans)): (TS28, RNA in situ) PMID:19122831; (TS28, immunohistochemistry) PMID:19122831; 1 more
- Itgb5 (integrin beta 5): (TS26, RNA in situ) PMID:11936189
- Itln1 (intelectin 1 (galactofuranose binding)): (TS28, immunohistochemistry) PMID:15222482
- Kdr (kinase insert domain protein receptor): (TS28, immunohistochemistry) PMID:22058334
- Lamc1 (laminin, gamma 1): (TS27, immunohistochemistry) PMID:22222602; (TS23, immunohistochemistry) PMID:22222602; 1 more
- Lamc2 (laminin, gamma 2): (TS21, immunohistochemistry) PMID:22222602; (TS27, immunohistochemistry) PMID:22222602; 1 more
- Lamc3 (laminin gamma 3): (TS27, immunohistochemistry) PMID:22222602; (TS21, immunohistochemistry) PMID:22222602; 1 more
- Pdgfra (platelet derived growth factor receptor, alpha polypeptide): (TS22, RNA in situ) PMID:1451656
- Pdgfrb (platelet derived growth factor receptor, beta polypeptide): (TS21, immunohistochemistry) PMID:23665474
- Rdh11 (retinol dehydrogenase 11): (TS28, RT-PCR) PMID:18326732
- Reln (reelin): (TS21, immunohistochemistry) PMID:39334940
- Rho (rhodopsin): (TS28, RT-PCR) PMID:18326732
- Rpe65 (retinal pigment epithelium 65): (TS28, RT-PCR) PMID:18326732
- Serpinh1 (serine (or cysteine) peptidase inhibitor, clade H, member 1): (TS24, immunohistochemistry) PMID:8944545; (TS26, immunohistochemistry) PMID:8944545; 6 more
- Slc25a21 (solute carrier family 25 (mitochondrial oxodicarboxylate carrier), member 21): (TS28, RT-PCR) PMID:19825180
- Tcirg1 (T cell, immune regulator 1, ATPase, H+ transporting, lysosomal V0 protein A3): (TS28, immunohistochemistry) PMID:20711468; (TS28, western) PMID:20711468
- Tgfbi (transforming growth factor, beta induced): (TS25, RNA in situ) PMID:10913330; (TS23, RNA in situ) PMID:10913330
- Thbs3 (thrombospondin 3): (TS26, immunohistochemistry) PMID:8288588
- Timp3 (tissue inhibitor of metalloproteinase 3): (TS28, immunohistochemistry) PMID:17122142
- Tubb3 (tubulin, beta 3 class III): (TS28, immunohistochemistry) PMID:19544586
- Zfp354c (zinc finger protein 354C): (TS24, immunohistochemistry) PMID:12070276

Further genes annotated to more specific terms (12):
Cxcl12, Megf9, Col4a1, Hspg2, Igfbp7, Hspd1, Pecam1, Hsp90aa1, Hspa8, Acta2, Optn, Hsp90ab1
